# NatC complex

Organism: Mus musculus
Source: Gene Ontology annotations
Aspect: cellular component
Evidence codes: IBA biological aspect of ancestor; IEA electronic annotation; ISO sequence orthology; ISS sequence or structural similarity

A conserved complex that catalyzes the transfer of an acetyl group to the N-terminal residue of a protein acceptor molecule that has a Met-Ile, Met-Leu, Met-Trp, or Met-Phe N-terminus. In Saccharomyces the complex includes Mak3p, Mak10p, and Mak31p.

Genes annotated directly (3):
- Naa30 (N(alpha)-acetyltransferase 30, NatC catalytic subunit): part of, ISS; IBA; IEA; ISO
- Naa35 (N(alpha)-acetyltransferase 35, NatC auxiliary subunit): part of, IEA; ISS; IBA; ISO
- Naa38 (N(alpha)-acetyltransferase 38, NatC auxiliary subunit): part of, IEA; ISS; ISO

Identifier: GO:0031417
Synonyms: N-terminal acetyltransferase C complex
Parent terms: is a N-terminal protein acetyltransferase complex
